Organism: Homo sapiens
Source: Harmonizome dataset CCLE Cell Line Gene CNV Profiles
Set type: cell line
Association: gene-cell line associations by copy number variation of gene across cell lines
Measurement: copy number variation by microarray

High copy number (290):
SEC61A2, DHTKD1, MCMBP, SEC23IP, CADPS, LMTK1, TENM1, EOLA1, USP20, EYA2, DOCK3, WDR35, RBFOX3, TYW1B, EOLA2-DT, NXPH2, SPOPL, GPAM, LINC00511, DUOX2, INA, RPEL1, NT5C2, PCGF6, LINC00673,
SLC39A11, NDUFB8, SEC31B, SNORA12, CWF19L1, PRLHR, PRDX3, SFXN4, FAM204A, RAB11FIP2, WNT8B, LOXL4, BLOC1S2, OLMALINC, SCD, CASC2, MIR1287, CNNM1, NKX2-3, HIF1AN, NAIP, TRIM64, HMGA2, KCNIP2, KCNIP2-AS1,
FGF8, NPM3, OGA, LINC01193, CHUK, CPN1, ERLIN1, NANOS1, CNNM2, AS3MT, CYP17A1, MIR4681, BTRC, SNORA19, BORCS7, BORCS7-ASMT, EIF3A, CACUL1, DENND10, PKD2L1, ARL14EPL, GOT1, HPS1, MIR4685, PYROXD2,
NOLC1, PPRC1, ENTPD7, CUTC, COX15, HPS6, MIR3158-1, MIR3158-2, SLC25A28, POLL, DPCD, FBXW4, FAM226B, FAM226A, TIAL1, RGS10, BAG3, TAF5, CALHM2, ELOVL3, PITX3, MIR1307, ATP5MK, LVRN, LDB1,
SH3PXD2A-AS1, NSMCE4A, MIR4483, DCLRE1A, PLEKHS1, NHLRC2, ZDHHC6, INPP5F, ARMS2, PLEKHA1, MIR3941, CASP7, HABP2, NRAP, CALHM3, ARMH3, DNMBP, DNMBP-AS1, ENO4, CCDC172, GFRA1, GRK5, NF1P2, TACC2, NFKB2,
FBXL15, PSD, CUEDC2, MIR146B, C10orf95, C10orf95-AS1, ACTR1A, SPATA31C1, SLC6A13, MIR4295, LBX1, LBX1-AS1, PNLIPRP2, PNLIPRP1, PNLIP, PNLIPRP3, ADRB1, SPMIP5, TRUB1, FHIP2A, BTBD16, AFAP1L2, HTRA1, NEURL1, ATE1,
SLK, ABCC2, CALHM1, SHTN1, EMX2, MIR3663, VAX1, KCNK18, EMX2OS, SLC18A2, GBF1, TRIM8, MIR4482, GSTO1, GSTO2, ACSL5, PDCD11, ITPRIP, AP3S1, SLC68A1, COL17A1, SFR1, MIR936, ZNF705G, TCF7L2,
TDRD1, MIR2110, TWNK, PDZD7, MRPL43, SFXN3, SEMA4G, KAZALD1, MIR608, LZTS2, TLX1NB, TLX1, MIR609, VWA2, HSPA12A, GUSBP9, ARL3, CCDC186, PDZD8, SH3PXD2A, WBP1L, STN1, CFAP58, SUFU, SLF2,
PAX2, ABLIM1, SFXN2, TAGLN3, TMPRSS7, ABHD10, HPSE2, PHLDB2, VTI1A, CFAP43, INSYN2A, XPNPEP1, ADD3-AS1, ADD3, FANK1, C10orf90, C10orf88, CUZD1, FAM24B, LOC399815, FAM24B-CUZD1, CYTH4, ZRANB1, MIR4296, FAM53B,
CTBP2, MIR4682, TEX36-AS1, TEX36, C10orf120, BCCIP, DHX32, MIR4484, DMBT1L1, ADRA2A, RPL13AP6, MKI67, MIR4680, PDCD4-AS1, SHOC2, BBIP1, PDCD4, SMNDC1, OAT, PSTK, IKZF5, FAM24A, NKX1-2, NPS, SMC3,
LHPP, RBM20, MXI1, BLTP3B, DUSP5, TECTB, FOXI2, FLJ37035, LOC283038, UROS, MMP21, HMX2, BUB3, HMX3, ACADSB, EEF1AKMT2, ATRNL1, ADAM12, CPNE4, WDR11-DT, AMPD3, CLRN3, EDRF1, COMMD10, CHST15,
GPR26, CPXM2, PTPRE, WDR11, MIR548Q, PLPP4, MAVS, GUCY2GP, SORCS1, DOCK1, ABRAXAS2, PANK2, DMBT1, FGFR2, STEAP3

Low copy number (136):
TPK1, SUGCT, EOLA1-DT, C9, HNF4A, RABGAP1, UGT3A2, AFF2, PDE1C, GAP43, BICC1, PDZRN4, NFATC2, ME1, OTOA, NKAIN3, DOCK10, C12orf43, UTF1, KNDC1, VENTX, MIR202, CTSE, CNTN4, LRGUK,
RIT2, SPRNP1, LINC00486, SYCE1, ZSWIM6, PXDNL, ZNF626, OSTF1, SLC25A18, RPL23AP7, KCND2, LAMA2, PDE9A, NRXN3, ZNF395, PHLDA1, NAP1L1, SLC1A2, DDX11L10, CTAGE7P, MIR4297, GLRX3, SORCS3, C10orf143, EBF3,
LINC01164, BNIP3, PPP2R2D, MIR378C, CLDN10, ITIH4, ZNF511, TUBGCP2, SPRN, PRAP1, ECHS1, MIR3944, FUOM, CALY, TRPM3, ADAM8, SCART1, MDFI, HDAC9, GSTT4, METTL26, MCRIP2, WFIKKN1, TMEM191B, PI4KAP1,
RIMBP3, MGMT, EXOC4, CDKAL1, RBFOX1, NR1H4, RHBDL1, GMDS-DT, NHLRC4, PIGQ, WDR90, RHOT2, DECR2, PAOX, LINC01168, PRR35, NKX6-2, DAB1, LINC02870, PWWP2B, ADGRA1, LINC00235, LRRC27, MIR5587, MIR3176,
CAPN15, NME4, PGAP6, LOC100134368, MRPL28, DPYSL4, RAB11FIP3, IGSF6, HBA1, HBQ1, HBM, HBA2, RAB40C, SNRNP25, POLR3K, PARD3B, METTL9, TCERG1L, LUC7L, SHROOM2, POU6F2, PDIA2, ARHGDIG, HBZ, JAKMIP3,
STK32C, MPG, NPRL3, RIMBP2, RHBDF1, RGS11, INPP5A, FAM234A, AXIN1, ZNF737, ALG1L2

Gene list: HCT116
Human colon colorectal carcinoma cell line from a male organism. Human colon carcinoma cell line; established from the primary colon carcinoma of an adult man. (BRENDA Tissue and Enzyme Source Ontology, BTO_0001109)
